Organism: Arabidopsis thaliana
Source: Gene Ontology annotations
Aspect: molecular function
Evidence codes: EXP inferred from experiment; IEA electronic annotation

Genes annotated directly (1):
- JMJD5 (2-oxoglutarate (2OG) and Fe(II)-dependent oxygenase superfamily protein): enables, EXP PMID:25132385; IEA

GO term: histone H3K36me2/H3K36me3 demethylase activity
Catalysis of the removal of a methyl group from a tri- or a dimethyl-lysine residue at position 36 of the histone H3 protein. This is a dioxygenase reaction that is dependent on Fe(II) and 2-oxoglutarate.
Identifier: GO:0140681
Synonyms: histone H3-tri/dimethyl-lysine-36 demethylase activity
Parent terms: is a histone H3K36 demethylase activity
